Organism: Mus musculus
Source: Mouse Genome Informatics, Mammalian Phenotype annotations of single-gene genotypes

Genes whose perturbation gives this phenotype (35):
- Pinx1 (PIN2/TERF1 interacting, telomerase inhibitor 1): Pinx1<tm1.1Kplu>/Pinx1<+> PMID:21436583
- Plk3 (polo like kinase 3): Plk3<tm1Dai>/Plk3<tm1Dai> PMID:18519666
- Fah (fumarylacetoacetate hydrolase): Fah<tm1Mgo>/Fah<tm1Mgo> PMID:7545495
- Rad50 (RAD50 double strand break repair protein): Rad50<tm4.1Jpt>/Rad50<+> PMID:24532689; Rad50<tm4Jpt>/Rad50<+> PMID:24532689
- Bhmt (betaine-homocysteine methyltransferase): Bhmt<tm1.2Zei>/Bhmt<tm1.2Zei> PMID:21878621
- Sptbn1 (spectrin beta, non-erythrocytic 1): Sptbn1<tm1Mish>/Sptbn1<+> PMID:20739274
- Gtf2ird1 (general transcription factor II I repeat domain-containing 1): Gtf2ird1<Tg(Alb1-Myc)166.8Sst>/Gtf2ird1<+> PMID:15885355
- Rcbtb2 (regulator of chromosome condensation (RCC1) and BTB (POZ) domain containing protein 2): Rcbtb2<tm1.1Xyw>/Rcbtb2<tm1.1Xyw> PMID:26291700; Rcbtb2<tm1.1Xyw>/Rcbtb2<+> PMID:26291700
- Trp53 (transformation related protein 53): Trp53<tm1.1Xlu>/Trp53<tm1.1Xlu> PMID:20962274
- Krt18 (keratin 18): Krt18<tm1Tmm>/Krt18<tm1Tmm> PMID:27689336; Krt18<tm1Tmm>/Krt18<+> PMID:27689336
- Tspan33 (tetraspanin 33): Tspan33<tm1Stsa>/Tspan33<tm1Stsa> PMID:17158226
- Usp24 (ubiquitin specific peptidase 24): Usp24<Gt(XB614)Byg>/Usp24<+> PMID:33355202
- Amfr (autocrine motility factor receptor): Amfr<Gt(IST12797A11)Tigm>/Amfr<Gt(IST12797A11)Tigm> PMID:25789613
- Cbx7 (chromobox 7): Cbx7<tm1Afus>/Cbx7<tm1Afus> PMID:22214847
- Apc (APC, WNT signaling pathway regulator): Apc<tm2Rfo>/Apc<+> PMID:19578404
- Msh2 (mutS homolog 2): Msh2<tm1Htr>/Msh2<+> PMID:9443401
- Fzr1 (fizzy and cell division cycle 20 related 1): Fzr1<tm1.1Mama>/Fzr1<+> PMID:18552834
- Rassf1 (Ras association (RalGDS/AF-6) domain family member 1): Rassf1<tm1Gpp>/Rassf1<tm1Gpp> PMID:26980762
- Brca1 (breast cancer 1, early onset): Brca1<tm5.1Cxd>/Brca1<tm5.1Cxd> PMID:19996295
- Fasl (Fas ligand): Fasl<tm1.1Ast>/Fasl<tm1.1Ast> PMID:19794494
- Fdxr (ferredoxin reductase): Fdxr<tm1Xch>/Fdxr<+> PMID:28747430
- Sod1 (superoxide dismutase 1, soluble): Sod1<m1H>/Sod1<m1H> PMID:25468678
- Trim24 (tripartite motif-containing 24): Trim24<tm1.1Los>/Trim24<tm1.1Los> PMID:18026104
- Cers2 (ceramide synthase 2): Cers2<Gt(S16-4B1)Sor>/Cers2<Gt(S16-4B1)Sor> PMID:19801672
- Nsmce2 (NSE2/MMS21 homolog, SMC5-SMC6 complex SUMO ligase): Nsmce2<Gt(AA0032)Wtsi>/Nsmce2<+> PMID:26443207
- Mfsd1 (major facilitator superfamily domain containing 1): Mfsd1<tm1a(KOMP)Wtsi>/Mfsd1<tm1a(KOMP)Wtsi> PMID:31661432
- Xpa (xeroderma pigmentosum, complementation group A): Xpa<tm1Tnka>/Xpa<tm1Tnka> PMID:11960916
- Nudt1 (nudix hydrolase 1): Nudt1<tm1Tts>/Nudt1<tm1Tts> PMID:11572992
- Bub1 (BUB1, mitotic checkpoint serine/threonine kinase): Bub1<tm1.1Tvd>/Bub1<tm1.1Tvd> PMID:19117986
- Hat1 (histone aminotransferase 1): Hat1<tm1.1Mrpa>/Hat1<+> PMID:31290578
- Fen1 (flap structure specific endonuclease 1): Fen1<tm2.1Bhsh>/Fen1<tm2.1Bhsh> PMID:24608430; Fen1<tm3.1Bhsh>/Fen1<tm3.1Bhsh> PMID:17589521
- Cul9 (cullin 9): Cul9<tm1.2Yxi>/Cul9<tm1.2Yxi> PMID:21487039
- Acox2 (acyl-Coenzyme A oxidase 2, branched chain): Acox2<em1Jynz>/Acox2<em1Jynz> PMID:35351852
- Nr1h4 (nuclear receptor subfamily 1, group H, member 4): Nr1h4<tm1Gonz>/Nr1h4<tm1Gonz> PMID:17183066; Nr1h4<tm1Gonz>/Nr1h4<tm1Gonz> PMID:17283114
- Sav1 (salvador family WW domain containing 1): Sav1<tm1Dlim>/Sav1<tm1Dlim> PMID:20404163; Sav1<tm1Dlim>/Sav1<+> PMID:20404163; Sav1<tm1.1Gpp>/Sav1<+> PMID:26980762

Further genes annotated to more specific terms (69):
- Atp11c (ATPase, class VI, type 11C)
- Ccng1 (cyclin G1)
- Mc4r (melanocortin 4 receptor)
- Cdkn1a (cyclin dependent kinase inhibitor 1A)
- Bhlha15 (basic helix-loop-helix family, member a15)
- Stk11 (serine/threonine kinase 11)
- Tsc1 (TSC complex subunit 1)
- Ccdc80 (coiled-coil domain containing 80)
- Rassf5 (Ras association (RalGDS/AF-6) domain family member 5)
- Rint1 (RAD50 interactor 1)
- Pex1 (peroxisomal biogenesis factor 1)
- Socs1 (suppressor of cytokine signaling 1)
- Trim62 (tripartite motif-containing 62)
- Pms2 (PMS1 homolog2, mismatch repair system component)
- Ahr (aryl-hydrocarbon receptor)
- Vhl (von Hippel-Lindau tumor suppressor)
- Lzts1 (leucine zipper, putative tumor suppressor 1)
- Fhit (fragile histidine triad gene)
- Rbm38 (RNA binding motif protein 38)
- Htatip2 (HIV-1 Tat interactive protein 2)
- Lgals3 (lectin, galactose binding, soluble 3)
- Urah (urate (5-hydroxyiso-) hydrolase)
- Eaf2 (ELL associated factor 2)
- Sirt2 (sirtuin 2)
- Usp44 (ubiquitin specific peptidase 44)
- Tpx2 (TPX2, microtubule-associated)
- Bub1b (BUB1B, mitotic checkpoint serine/threonine kinase)
- Aurka (aurora kinase A)
- Anxa7 (annexin A7)
- Ranbp2 (RAN binding protein 2)
- Fbxo4 (F-box protein 4)
- Acot12 (acyl-CoA thioesterase 12)
- Txnip (thioredoxin interacting protein)
- Mzf1 (myeloid zinc finger 1)
- Aurkb (aurora kinase B)
- Smurf2 (SMAD specific E3 ubiquitin protein ligase 2)
- Mad1l1 (MAD1 mitotic arrest deficient 1-like 1)
- Ccndbp1 (cyclin D-type binding-protein 1)
- Ndrg2 (N-myc downstream regulated gene 2)
- Uaca (uveal autoantigen with coiled-coil domains and ankyrin repeats)
- Pten (phosphatase and tensin homolog)
- Nbn (nibrin)
- Hic1 (hypermethylated in cancer 1)
- Prkar1a (protein kinase, cAMP dependent regulatory, type I, alpha)
- Cdc20 (cell division cycle 20)
- Nf1 (neurofibromin 1)
- Prdx1 (peroxiredoxin 1)
- S100a4 (S100 calcium binding protein A4)
- Foxm1 (forkhead box M1)
- Iqgap2 (IQ motif containing GTPase activating protein 2)
- Entpd5 (ectonucleoside triphosphate diphosphohydrolase 5)
- Psmb9 (proteasome (prosome, macropain) subunit, beta type 9 (large multifunctional peptidase 2))
- Acox1 (acyl-Coenzyme A oxidase 1, palmitoyl)
- Tsc2 (TSC complex subunit 2)
- Atm (ataxia telangiectasia mutated)
- Stag1 (STAG1 cohesin complex component)
- Mir122 (microRNA 122)
- Mcm9 (minichromosome maintenance 9 homologous recombination repair factor)
- Becn1 (beclin 1, autophagy related)
- Ncoa5 (nuclear receptor coactivator 5)
- Tnk1 (tyrosine kinase, non-receptor, 1)
- Gnmt (glycine N-methyltransferase)
- Atad5 (ATPase family, AAA domain containing 5)
- Srpx (sushi-repeat-containing protein)
- Abcb4 (ATP-binding cassette, sub-family B member 4)
- Fancm (Fanconi anemia, complementation group M)
- Cat (catalase)
- Mcm4 (minichromosome maintenance complex component 4)
- Dna2 (DNA replication helicase/nuclease 2)

Phenotype: increased liver tumor incidence
greater than the expected number of neoplasms in the liver, usually in the form of a distinct mass, in a specific population in a given time period
Identifier: MP:0008019
Synonyms: increased hepatic tumor incidence; increased hepatic tumour incidence; increased liver tumour incidence
Parent terms: is a abnormal liver morphology; is a increased hepatobiliary system tumor incidence
Child terms with annotated genes: increased hepatic hemangioma incidence (5); increased liver adenoma incidence (20); increased hepatocellular carcinoma incidence (64); increased liver adenocarcinoma incidence (4); increased hepatoblastoma incidence (1); increased hepatoma incidence (17)
